Organism: Mus musculus
Source: Enrichr library KOMP2 Mouse Phenotypes 2022
Set type: genes associated with a phenotype
Resource: https://www.mousephenotype.org/

Genes (27):
- Abcg8 (ATP binding cassette subfamily G member 8)
- Acp2 (acid phosphatase 2, lysosomal)
- Aldh2 (aldehyde dehydrogenase 2, mitochondrial)
- Apbb1ip (amyloid beta precursor protein binding family B member 1 interacting protein)
- Arhgef1 (Rho guanine nucleotide exchange factor 1)
- Asb7 (ankyrin repeat and SOCS box-containing 7)
- Brd2 (bromodomain containing 2)
- Cog6 (component of oligomeric golgi complex 6)
- Cxcr2 (C-X-C motif chemokine receptor 2)
- Dph6 (diphthamine biosynthesis 6)
- Duoxa2 (dual oxidase maturation factor 2)
- Elk4 (ETS transcription factor ELK4)
- Fam234b (family with sequence similarity 234, member B)
- Gmds (GDP-mannose 4, 6-dehydratase)
- Gper1 (G protein-coupled estrogen receptor 1)
- Nr1d2 (nuclear receptor subfamily 1, group D, member 2)
- Nub1 (negative regulator of ubiquitin-like proteins 1)
- Pdgfc (platelet-derived growth factor, C polypeptide)
- Prpsap2 (phosphoribosyl pyrophosphate synthetase-associated protein 2)
- Prss50 (serine protease 50)
- Psmb11 (proteasome (prosome, macropain) subunit, beta type, 11)
- Rnase10 (ribonuclease, RNase A family, 10 (non-active))
- Rnf169 (ring finger protein 169)
- Rwdd1 (RWD domain containing 1)
- Tmprss6 (transmembrane serine protease 6)
- Traf2 (TNF receptor-associated factor 2)
- Usp12 (ubiquitin specific peptidase 12)

Set: Decreased CD8-positive, Alpha-Beta T Cell Number (MP:0008079)
